Organism: Homo sapiens
Source: Enrichr library PFOCR Pathways 2023
Set type: genes read from a pathway figure of a published paper
Resource: https://pfocr.wikipathways.org/

Genes (18):
- ALK (ALK receptor tyrosine kinase)
- AXIN1 (axin 1)
- CDK4 (cyclin dependent kinase 4)
- CDK6 (cyclin dependent kinase 6)
- CDKN2C (cyclin dependent kinase inhibitor 2C)
- DDB1 (damage specific DNA binding protein 1)
- FAT1 (FAT atypical cadherin 1)
- KRAS (KRas proto-oncogene, GTPase)
- LIG3 (DNA ligase 3)
- MDM2 (MDM2 proto-oncogene)
- MSX1 (msh homeobox 1)
- MTOR (mechanistic target of rapamycin kinase)
- NF1 (neurofibromin 1)
- NOTCH1 (notch receptor 1)
- POLE (DNA polymerase epsilon, catalytic subunit)
- POLG (DNA polymerase gamma, catalytic subunit)
- PTEN (phosphatase and tensin homolog)
- RASA2 (RAS p21 protein activator 2)

Gene list: PMC4772349 F2
Study: PMC4772349
